# histidine decarboxylase activity

Organism: Gallus gallus
Source: Gene Ontology annotations
Aspect: molecular function
Evidence codes: IBA biological aspect of ancestor; IEA electronic annotation

Catalysis of the reaction: L-histidine = histamine + CO2.

Genes annotated directly (1):
- HDC (histidine decarboxylase): enables, IEA; IBA

Identifier: GO:0004398
Parent terms: is a carboxy-lyase activity
